Organism: Homo sapiens
Source: Enrichr library ENCODE Histone Modifications 2015
Set type: genes marked by a histone modification in a cell type, from ChIP-seq
Resource: http://genome.ucsc.edu/ENCODE/downloads.html

Genes (2000):
TRIM8, FAAP24, LOC63930, LRRTM1, GOLGA8B, MIR564, GFI1, CDK11B, HOXB7, LOC643542, AMOT, CACYBP, HCFC2, NPL, EHHADH, KITLG, INAFM1, LGALS3, ATP8A2, ELF4, LOC100130451, LENG8, STXBP5, CCSAP, RPL15,
NBPF3, DLX1, CDC25A, DNAAF11, ZNF606, SYNGR1, CD24, NEK8, TSGA10, MTARC2, TMEFF2, PWWP2B, ING2, WBP1, NEK6, RAB11FIP2, GLUD2, EFCAB10, ATG3, SV2C, PSMC5, RO60, PLS1, GARS1, MB21D2,
PTPMT1, PATJ, S1PR4, TAF3, NDUFV2, DIAPH2, MPHOSPH8, TMEM198B, THSD1P1, SAMD15, ZNF587, GNRHR2, UMODL1, CLU, ING1, CEP250, COMMD10, BEND5, PLAAT1, SNORD68, MARVELD1, ZNF134, TRIM28, ERRFI1, NUP160,
SIRPA, CD40, C8orf82, INSM2, SFSWAP, ERBIN, PCDHGB4, BBS9, LOC284385, ENO1, AVEN, PCED1B, PDK4, METTL14, LOC729177, KCNK5, ITM2A, CAPRIN2, ARHGAP11A, JOSD2, EXOSC8, ZNF74, KLF14, UBLCP1, PCDHGA7,
ADGRV1, DORIP1, RTN1, SUMO2, STRIP2, ADRB1, AXIN1, LOC400027, LRIG1, TSG101, MIRLET7I, ACVR2B, EVC, CELSR2, TMEM14C, RITA1, ZDHHC2, ZBTB44, LOC400752, CDC14B, RASA4, RYBP, MLLT1, LRRCC1, PLOD2,
TTLL3, PRPS2, CYB5R2, BTBD9, ZNF205, ZNF783, SNORA13, TMSB4Y, LOC148709, VPS37C, EPC2, PHTF1, LOC100379224, PTBP2, STPG2, GJA3, ZSCAN31, MTBP, SLK, TPM2, CCDC28A, MMP25, FAM86DP, MIR4462, SPACA5,
USP25, BRWD1-AS1, ELL3, LIF, CCDC110, KLF13, ELP6, MYD88, GPC4, P4HA2, NEK7, SNORD50A, PKIG, PGAM1, CEPT1, NXPH2, HIPK3, SCCPDH, CLTCL1, LOC340037, BIN1, ZNF362, CXCL3, RIPK4, MAFK,
EEPD1, C7orf57, TSR1, TMEM131, FGF22, UNK, TGFBR1, CIMIP5, SOWAHD, SACS, BATF3, PLCE1, THOC6, FAHD2B, NRIP1, CCDC61, STRADB, TRIM22, GIPC1, LRP4, ZNF417, DMRTA2, DENND4B, ZNF148, AKAP5,
ADGRE1, PPP3R1, TBC1D8, MOB2, DNAAF4-CCPG1, BLOC1S4, TSEN34, RNF215, SNORD65, ISY1, SNORD80, RPL23AP82, S100A13, PITPNC1, PBDC1, JADE2, UBE2QL1, LAPTM4A, LOC100630918, UQCRFS1, SF1, CCDC126, FAM86C1P, HNRNPA1L2, NKX2-3,
LOC728392, PTMS, TRAK2, GNAQ, PAIP1, ASAP3, LOC284648, ZDBF2, DSC3, EPDR1, C11ORF48, CDIP1, FKBP9, TFPI, RUSC1-AS1, DLX2, EML5, DISP1, MIR4754, KIAA0586, CEP44, DSTN, CCT6A3P, LINC02913, FBXL19,
LPIN3, CAST, SMIM19, TSC22D3, LOC100129387, CHSY3, ST3GAL6, CEP41, LOC100131366, PIM3, BMS1, SUZ12P1, LINC00472, TMEM53, SNX9, PCDHGB3, LACC1, DPY19L1, SGCB, TEKT4P2, GRIN2A, SNORA80B, PDE7B, SLC15A3, LOC100289561,
FLT1, CASP6, ZNF286B, TGM2, INTS15, LOC100507218, NEDD4, PHLDA3, LOC284408, ENSA, KIF3C, LOC100289361, FGFR4, UBE2E2, OPHN1, CYB5D1, HSD52, ANKRD18B, NT5C3A, TMEM186, ZNF322, DUSP19, VCPKMT, TMEM272, SNORD30,
TBC1D14, TMEM63A, KIFC2, CKS2, GAS2, SP3, HMGN4, BACE2, OSGIN2, ARHGAP10, GGH, RAB3B, GLT8D2, BEND3, GLIPR1, C3orf80, FAABTP, DNAJC6, FTL, LOC389791, MIR3124, MATN3, TBC1D1, DCAF13, PLSCR1,
GABPB1-IT1, SNORD25, TMEM64, HS3ST3B1, TMEM198, CDH1, SLAIN1, WDR86, SCNN1B, LRBA, SUSD1, CLPTM1, NT5M, TRNP1, ARHGAP31, LOC84989, KCNAB2, TBL1XR1, TP63, ARFGAP1, H2BC3, NEDD1, FJX1, AGAP2, RNF125,
HEG1, MLF2, ARHGEF7, SNORD18A, CLPSL2, PAK6-AS1, ZNF334, PTPN21, MYRIP, PHF1, COL6A4P1, BMP3, MCF2L, PRNP, AK4, MADD, MIR663A, DACH1, MCOLN3, ADO, PICALM, ZC3H12D, CHORDC1, WHAMMP3, ANTKMT,
RALGPS1, CTDNEP1, MAPK7, TMEM164, PTGER4, SARM1, ZNF75D, PPP5C, SNORA65, RHEB, ZBTB32, QRSL1, ACO1, ARHGEF11, RNF25, MIR4687, ANKRD29, PLEKHG2, IKBIP, MAP3K15, MIR19B1, TCHP, MIR17HG, LOC100128292, AADAT,
CIDECP1, APBB1, RPRM, MIDEAS, CLCF1, PCDHGB7, GRHL1, CACNB4, SLAIN2, TMEM158, ICAM4, SNORD45B, OCRL, ZNF48, USP18, TRAM1, FABP3, MIR17, RPL27A, PALS2, ZNF274, TNFAIP3, KCNJ11, THAP8, RBKS,
CD93, TMEM216, C5orf63, MIR1248, SNX27, RPLP1, RFC4, MIR3928, UBE2Q2, TGIF2-RAB5IF, WWC1, ORAI1, GTF2F2, SDHAP1, LOC100128640, TGFA, KLC2, AQP11, CXXC4, ZFAT-AS1, KCNH3, PELI2, LOC728024, DISP3, CCDC68,
SNORD36A, FBXO32, SNORA14B, TLR3, NAT14, POU2AF3, CEBPB, SNORD43, PAM, RNF135, CCDC122, STAR, RTCA, RPS26, RUNDC3B, JPH4, S100A6, CST3, CCDC171, COL25A1, PDIA3, TREX1, MFSD8, PRELID2, SLC9C1,
REV3L, TBCK, PRR18, ALOX15P1, SNAP47, CASP3, PPIC, LOC340544, MIIP, LOC220906, NBPF1, SLC1A4, CERCAM, CCN1, NONO, SLC40A1, MIR31HG, TSKU, MPRIP, MIR3945, LHFPL1, CYTH4, LOC401463, RAPGEF5, NUDT6,
GPR19, RPS10, NRG2, PLSCR3, MINDY3, LRRC14B, LOC100287944, PXDC1, WBP4, MDGA1, CCDC102B, RAP1GAP2, ZNF703, CASTOR1, PDCD6IP, ANKS1A, CRB3, TAMALIN, ZNF570, JAM2, MIR3651, RAB27A, RIMKLA, ZFTA, JAZF1-AS1,
LIX1L, MAB21L3, WDR33, CCDC170, ZNF41, GLYCTK, COA6, ZNF84, CFAP299, EXO1, SNORA16A, FAM47E-STBD1, ZNF35, JHY, ADGRG6, ZSWIM2, SCFD1, TMEM221, VWA5A, SLC35F2, MLST8, LOC439994, LCORL, SSR4, ZCCHC14,
MAPK12, IFITM2, CEACAM21, TNRC6B, RAB21, ARHGEF28, ZFYVE21, ZNF850, FAM185A, ZNF793, PSMB2, TCTN1, LAMTOR5, IGF2BP3, ADGRE5, MFSD1, ADAM23, TMEM11, ATP11A, UBTD1, RPRML, ZMYND11, NOTCH2NLA, SLC41A1, LOC100507589,
RIBC1, DENND2D, TMEM42, KPNA3, PRELID1, LAMC1, ATL1, P2RY12, DHX30, PLCL1, C1orf162, CCDC180, NAF1, PPM1E, DLST, STX11, IFT70B, PLEKHH2, H2AC20, RAD21-AS1, BCR, IGFBP4, COPS8, SPCS1, H2BC21,
SNORD61, CDH17, MRRF, HTATSF1, F11R, ZNF428, LRP12, AGBL5, MATN2, RASA1, ZNF112, ARHGEF9, RNF123, PCDH7, EDA2R, NRAS, FLJ90757, THAP7-AS1, ZFYVE9, PPP2R5A, GTF2A1, APPBP2, ATP12A, PTENP1, CLDN1,
HPS3, STYK1, HEYL, SLC27A1, LOC100506686, CAMSAP1, MRI1, NUDT15, TYRO3, ATRNL1, ZNF628, DIPK2A, LINC01816, SULT1A1, QPRT, PPP1R3C, EIF3L, TENT4B, ABITRAM, MANEAL, AXIN2, KDF1, PIGB, LOC100498859, CDCA2,
TTLL6, ADI1, H2BC26, ZNF335, LOC100507557, LOC100128252, RLN2, RAB43, LRRC42, UBAC2, KLHL36, ELOVL4, RCHY1, DPH6, RPL28, LOC344595, GATA6, POU3F2, KCNV1, ELMOD1, MANSC1, LRCH3, CBR3, SLC22A4, STAT5A,
ANKRD9, ZNF488, FGFR3, SVIL, SCRIB, LOC729234, ZXDA, ZMYM4, AFG2A, LINC00240, LURAP1L, TOP2B, HYI, CHCHD1, PRR16, SNTB1, UBE3B, SNORA7A, SS18, LPAR1, MEX3A, MIR212, ZBTB18, PRRT2, NEURL1,
TP53INP2, FBXL13, CEP85, PCDHGB1, IKBKB, DNAJB4, CPQ, LIN9, DECR1, SNORA21, LOC439949, ISM1, NELFA, SORT1, ZC3H12C, NUDT16L2P, STEAP1B, ACTL10, ADGRA3, APLN, RUNDC1, DGAT2, DHRS4L1, IRAK3, CMTM3,
TPGS1, PON1, MFAP3L, TXLNB, HTR7, COPA, SLC12A5, MIR4258, VLDLR, LOC151174, SNORA9, ZNF844, SLIRP-OT1, PCDH18, SCO2, KCNS3, TTLL7, ZNF613, GET3, GCSH, HPCAL1, LOC646903, COQ6, GPR137, TPPP,
LOC100505806, ALDOC, MYO5C, THAP6, ANGPTL6, ULBP2, SNHG4, SNORA78, DHRS4L2, GPN1, YLPM1, MNAT1, MAST2, SNRPD3, LINC00494, STX10, TNIK, MIR3190, SNORD78, LOC100506368, MYL6B, CASK, DCAF6, TNFRSF11B, TMEM238,
RNASE4, TRMT11, CNNM1, DSEL, TCF25, LPIN2, FHOD3, PICK1, NUP153, PMS2P1, KCNJ2, RNF144B, ANG, WNT2, LOC100630923, CDKL1, TMPPE, NRDE2, PLK2, AXDND1, LOC100271722, SIGIRR, RBM27, PELP1, LOC286190,
MBD6, IL18, MCM3AP, SNORA74A, ERICH3, ZBTB6, LINC-PINT, RPS6KA6, ZNF2, ARSD, SNORD76, BRPF1, UBE2E3, RALY, CAPN15, TIMM50, PDE5A, PAK1, SCNN1G, ZNHIT1, LLGL1, RAVER2, PCDHGA9, OGFOD3, TTC9,
NAPEPLD, RABL2B, SLC4A11, NICOL1, TTC22, STKLD1, RHOV, TRMT13, APH1B, SNORD38A, FDXACB1, LOC158572, PRMT2IP, MROH8, WNT9A, CALCRL, FAM117B, DNASE1L3, ANXA3, PPP1R13L, H2BC13, HTRA2, CDK6, TMEM86A, PSTK,
LOC100499177, TXNDC12, STK11IP, KCTD20, SELENOH, ST8SIA5, ZNF581, CLCN4, LOC100288974, C12orf56, NIPSNAP3B, GDF7, ADM2, CXCL2, BCL10, AGPAT3, SCN8A, MIGA2, BMPR1A, TMEM123, BICD1, ZFP90, ZNF22-AS1, WWC3, CRYZ,
ZDHHC1, ZMYND12, NRP2, YEATS4, GNAO1, TM2D1, NPDC1, H4C9, NPC1, MGARP, LINC00115, TRPA1, HYMAI, SYPL1, UBL5, PCDH10, PCDHGC4, VPS54, TOM1L2, NR2F6, SETD4, RASSF6, PELO, RPP38-DT, UBN2,
RNF103-CHMP3, SLC4A1AP, FNIP2, LSM5, MRPL40, LARP6, TCAIM, UQCRH, SNORD74, SLC7A7, STOX1, CPEB2, DRC7, CENPO, AK5, FASTKD2, SIX1, LOC344967, LOC100506757, CSAD, NFIA, TMC6, FABP5P3, LOC283194, PTP4A1,
LOC100505854, TCN2, PERP, HERC2P2, GGA1, SNORD54, ASXL1, TIPE2, CTDSPL2, ULK1, ANKIB1, ATXN2, LOC645513, PTGES2, ARHGAP42, RPS6KC1, TTC19, HSD17B7P2, DDX12P, DLK2, CTPS2, SCYL3, SLC25A33, ETV2, LOC550643,
GALNT11, CAPN1, CR1, DAPK1, ATP6V1C2, HOXB5, SIX5, ROMO1, ZNF582, GTSF1, GNG8, WT1-AS, TMUB2, TYW5, PASK, FMNL2, RRP1B, NATD1, HEATR6, ABT1, CCRL2, TTLL13, TLK2, ALKBH5, H2BC15,
ABCE1, PDCL3, TRPC3, ZNF787, TTC23, ZNF460, PLCXD2, MAP7, GPN3, MIR150, MBNL3, ECHDC2, NAA25, BRWD1, BLVRA, HBEGF, CD200, ELP1, GPER1, TNRC18, LOC338799, SPN, MTMR9LP, PKIA, PNRC1,
PPP1R2, EXTL2, EEF1DP3, CCNJ, METTL4, CTBP1-DT, SDK1, MIR20A, FZD2, FGF18, ACOX1, ZNF85, VTI1B, MST1, IFT74, RCN3, SNORA84, LTBP3, COCH, ZNF696, UBE2Z, TAF4, RCBTB2, SHFL, KIF9-AS1,
XYLT1, TBXAS1, DYRK1A, MFHAS1, COXFA4L3, ITPRIPL2, LOC100505678, NIN, SLC25A14, CDYL2, CNPY2, ABCG4, SELENOW, MIR4453, LOC285548, SNORD17, RAB40B, APOBR, RUNX1, LOC100132111, SQOR, HMG20A, SNORD60, EOGT, PROS1,
NAA38, LAMA3, MAP1LC3B2, HPCAL4, IDI1, KAT2B, EPHA3, CCDC102A, NACA, CNR2, MCFD2, PHETA2, TRAF3IP2-AS1, PAPSS2, UTS2B, TMEM217, CLIP3, YWHAH-AS1, BCL2L1, RXFP3, SLF2, TSHZ2, PRKAR1B, KCNK6, ZNF688,
KLC4, RNPC3, BCO1, GIMAP8, LOC388588, COMTD1, DPY19L2P4, GRIA3, KIF1B, SLC30A1, ZNF133, MGC16703, CRACR2B, CPS1, FTSJ3, SNORA81, APBB1IP, LOC100505715, ENDOG, ZNF629, CCNJL, ZNF33A, TVP23B, LOC283683, CLUHP3,
DNAJC7, FAHD1, FOXJ1, FAM151B, MLNR, ECHDC3, NOP53, RBMS2, C19orf12, DCPS, SHISAL2A, STK33, SLC4A4, DNAH8, SETD1A, ITK, GDPD5, TOM1L1, DMXL1, SNORD77, EGLN3, DARS2, DCHS1, UBN1, CAPG,
POU2AF1, SEMA5B, DTX3L, SNRPC, EOMES, RORB, CHMP4A, UPF2, WDR55, DHFR2, GTF2H2C_2, MIR4523, VASN, ENO3, FABP5, STON1-GTF2A1L, MIR92B, LOC100507462, MED16, COL4A3, CHCHD10, LOC100286938, RSPO3, SLC9A8, PRPF40B,
BLMH, HOXA7, MIR933, CHIC1, SPNS3, DGCR8, MRPL13, NFS1, NUCB2, GPRC5B, MIR760, CEP70, ZNF347, ABHD17C, MAIP1, SLC71A2, PXK, ZFP69, AGFG1, EDARADD, MGAT4B, JTB, TUG1, PXMP2, IFT80,
AAK1, AARSD1, PRDM1, SNORD47, NUDT4, DYNLT5, AKAP13, LOC100130298, INTS8, LNPEP, RPS9, CDK11A, PDE6D, CYP46A1, PIERCE2, GPATCH4, PES1, BAMBI, HAUS7, KCTD11, DELE1, FYTTD1, FCRLA, NUP62, CARD8,
CAPN5, SART3, CA2, MIR423, ZBTB37, CDK2AP2, GNAL, KLF8, RAB4A, MIR129-2, ETS2, ZNF630, BPHL, ELOVL3, CD44, RTL5, SLC35B1, SBSPON, SYNPO2, DPCD, DRC8, FUZ, PTRHD1, RNF19B, TMOD1,
CCNT1, FBXL15, OAZ1, PREX2, ZNF740, KDM8, BMPR2, IDNK, NFE2L2, SPRED2, BROX, ERBB3, ACP2, PC, AGRN, AFG1L, STK11, E2F5, MIR3613, FAM53A, CA11, PBRM1, LOC338651, SLC6A6, TRAPPC4,
PAPOLB, PLEKHB2, CBLL1, MATCAP2, B3GALNT2, AOX1, TNFRSF14, NDC80, LAP3, IRF5, TUBA4B, SIMC1, NSUN3, PPP1R3G, HAR1B, CRYBG1, CECR7, MYORG, WASH2P, WIZ, ARMC10, UQCC3, CYB561D2, EIF2S2, TENM4,
RRM2B, MYNN, LOC728743, RGS7, ZDHHC21, POLR1B, POU3F1, ITGAX, DUOXA2, TNFAIP8L2-SCNM1, CCDC157, RAB13, ENOSF1, TMEM91, TAF9, STAT6, NDUFA11, TLR5, ALDH1L2, SNAPC2, PTPN6, FZD4, MIR425, IL13RA1, SHE,
AP3S2, PXDN, ZNF480, ARPC4-TTLL3, NAGK, KCND2, GJB2, CHCHD6, AGBL3, PPM1H, FOXO1, SH3BGRL3, MCM7, PNPLA4, CMTM4, MFSD2B, PSME3, DDX39B, SLC2A13, MIR638, PCP4L1, LOC100507466, LHPP, PAGR1, FAM91A1,
ARHGAP6, AP3S1, LCOR, COL23A1, ALKBH7, CCPG1, RAPGEF1, KLC1, EIF3F, ARL6, ORC4, RRP7BP, FAM90A1, DEF8, LOC100131434, LENG9, ELOVL5, ATG12, WWC2, TP53INP1, LPP-AS2, CLSTN2, MDK, IPO8, MASTL,
RUSC2, RGS10, RPL23AP7, CD37, ZNF234, DEDD, GAREM1, MYO18A, U2SURP, ZNF140, NRN1, CARD16, PYCR1, MIR3189, LDB1, SNORD4A, GMFG, QPCT, BCOR, GTF2I, RFNG, PMS1, ACE, LOC284215, ST3GAL1,
ALS2CL, SNX25, GTF2H2C, ZHX1-C8orf76, MRPL45P2, NPRL2, FBXW8, L3MBTL4, SEPTIN7P9, PGM5P2, CEP126, MKS1, SNN, JPH1, LINC00466, MPPED2, MIS18BP1, LOC678655, PARP14, LTBP2, STX3, CAVIN3, NDUFAF3, BRD3, RNF138P1,
ZFAND3, RAET1K, MIR4683, C11orf91, NTN1, C11orf96, POC1A, MTAP, UFC1, OLFML2A, A1BG, SLC38A1, ZIK1, HCN3, ZBED2, CENPL, H2BC12, LOC728730, HOXB4, MYL12B, IL17D, GKAP1, MDH1B, PGS1, PCDHGB2,
GSTP1, LOC257358, CORO1B, GBP5, LOC728613, RHOBTB3, C22orf39, PEX11B, DCLRE1A, C4orf36, ARL4D, MDH1, GLUL, CFAP298, FCSK, C16orf46, MICAL3, ZKSCAN8, CCDC186, SYT17, RTN4R, ZNF446, VDAC1, SPIRE1, EP400P1,
PSMD13, SMYD4, MERTK, PLXNC1, CCDC28B, POU4F1, ZC3H4, DNMT3B, EPHB2, PILRB, CTSF, MT1L, AP5B1, AIMP2, OPLAH, ZHX2, SEMA6A, C17orf107, FBXO45, RTKN, SOX7, GTF2IRD1, EIF5A, TMEM181, CATSPER2P1,
ZFY, BAK1, RPS10-NUDT3, RESF1, HOMER1, DBIL5P, GBE1, CLPB, WWC2-AS2, OTUD1, EBI3, SNORD35B, PAX5, ZNF286A, TIMM8A, AMMECR1L, MT1X, CCNG2, SEPTIN1, RBP1, MAP4, LINC00324, RALGAPA1, TYW1B, ARB2BP,
MED12L, ITGB5, MICAL1, CTDSP1, MAPK13, RIF1, SERPINB1, ZNF768, LOC100288432, UBE2V2, PDCD10, PHLPP1, ZNF843, PLEKHA2, FAS, CD200R1, XKR8, HDHD3, PIGO, MYADM, TSPYL2, FAM78A, DDX3Y, BACH2, CASS4,
SLC35F1, RAMP2, TEFM, RIGI, LOC100190938, KAT6A, ZCCHC18, TOB2P1, GALC, YIPF6, AGL, FAM86FP, TOPORS, EEF1AKMT3, KHNYN, EIF2B5, ARHGAP22, DPP4, ARMCX5, ACBD7, SLC6A9, LOC100240735, VWA2, TNK2, CDKN1C,
MPPE1, NRXN3, APOBEC3D, THNSL2, FAM86B1, WWTR1-AS1, CUL2, APP, WAS, VNN2, SCML1, CARINH, MKI67, RASGRP2, ERBB4, KCTD14, NHLRC2, CTPS1, RABL2A, SEPTIN3, EDN1, ELAPOR1, MIR3661, EFNA4, ANKRD18A,
FAM89B, LOC387723, WBP1L, PPIL6, ASAP1, PLLP, KLRG2, LOC388906, ADCY9, PODXL2, MIR3936HG, FAM167A, NKAPD1, NR2C2, BRPF3, HLCS, SLC9A1, CCDC117, VAMP4, FAXC, HOXD1, MXI1, ADHFE1, KIR3DX1, IFTAP,
MIR3960, MLLT6, CWC25, PPP1R36, OSBPL1A, DCBLD1, ISY1-RAB43, MIR3655, KLHL23, USP9X, CEP162, RNU12, NTRK2, G6PD, PRSS23, SECISBP2, CMTM7, ZNF391, SNAI2, SNORA3A, PANK2, PPP2R3C, YAP1, LINC01138, MZT2B,
DLG4, MMRN1, MEMO1, AP5S1, FRMPD1, ADIPOR1, FNDC11, ZFYVE28, DDIAS, PTGFRN, PIGS, ITGAV, GMEB2, ZNF833P, SLC71A3P, ARPC4, RPS27L, FGF8, OXCT1, SPRED1, CIC, SLC39A9, HIP1R, USP3, TOE1,
RUNX3, BCL6, FBRSL1, BCL2, CLN3, ARHGAP5-AS1, FRAT2, TMEM117, SEC24B, TMEM130, RPL23AP53, SLC9A5, TP53BP1, POM121, PTPRF, ANKRD13A, BMP2K, THEM4, KDELR3, PIP4K2B, CRIP3, SLC25A4, LPGAT1, ZNF559, LOC220729,
CCDC142, ZNF260, PLEK2, ITPKA, PIGY, TXNL4B, NMT1, PLEKHA3, FHIP1A, MCRIP2, SRRM2, SEC22C, RUBCNL, MIR1470, LOC149837, KDM4B, GTF3C6, H2AC14, MAP3K1, DNAJC13, MIR10A, SLC16A5, LOC100302640, CERS2, IKBKE,
PMS2P5, ZNF462, KIF27, TTC32, PLS3, MBNL1, PLOD3, DENND2B, C1QL4, LINC00954, LOC139201, PRTFDC1, ELMOD2, ZNF717, ZNF620, RNF130, FLJ35024, LINC02909, KAZN, MIR9-2, SNORA37, NUDT12, CCDC149, PIK3CG, DNAH10,
CITED4, CBX3P2, PYGL, PPIL3, SMAP1, SETD7, VWA1, KCTD8, CHMP4C, WDFY3, LOC375196, ZNF641, WDR70, LOC641518, KCMF1, LOC100859930, LOC643037, SYN1, GCLM, CIBAR1-DT, TBX21, MRPL48, GPRC5C, UBE2Q1, SIRT1,
DALRD3, TASOR, PLAC8, NAGLU, SH2B1, CRY2, TXLNGY, CTBP1, MATR3, CSRP2, FZD6, BRD10, MIR3939, DTX3, GALNT6, LOC100134368, EPHX4, UAP1L1, TIMM17B, SNORD15A, BAIAP3, CASP10, YY1AP1, REEP2, DIXDC1,
CITED1, LOC100132352, CXADR, RIBC2, NCR3LG1, GXYLT2, PYGO2, LINC00421, NEK5, TMEM266, MPLKIP, PLEKHM1P1, COL4A4, OTUB2, SACK1H, TMC7, SLC35F3, EIF1AX, ZNF471, TMEM170B, SRCIN1, GLCE, SNORA44, TMEM98, RHOH,
LOC100506668, LOC731275, MAP3K10, UGCG, MLXIP, ZNF165, ZNF586, YJU2, ZNF658, DAP3, DRAM1, SLC10A4, SFI1, PPP1R12A, RASSF8, CRIM1, TRIM7, CD84, GLIDR, TPD52, AVPI1, MTRF1L, FAM174A, FRMD3, WDR26,
LRRIQ1, POLR2J3, WWP1, PIH1D2, FAM111A, ZNF623, FPGS, SLC2A1, RAP2A, TBX20, CDK2AP1, ZBED4, CT62, PCDHGA4, FDX1, CLIP4, ZNF702P, MAPRE2, C1orf21, ARMH1, ADAMTS7, PCDHGA3, CKAP4, ALS2, TMEM273,
NIPAL2, FOXP2, LOC202181, C1R, LINC01551, DYNC1I1, TBC1D10C, ATP6V0C, TOMM70, TMEM255B, TRPV2, CNOT9, EBF4, MACROD1, GARIN5A, RAC1, TGOLN2, HECTD4, RBCK1, TAF6, PEF1, NKX3-1, LOC100499484, NFU1, GLI1,
APH1A, KRABD3, HEXIM1, AFG3L1P, ZNF781, HIPK1, NFATC4, ARHGAP20, SMIM10L2B, PDAP1, TM6SF1, NUS1, PARP9, MIR210, RREB1, RSPH3, DDX1, DEPP1, GPR107, TYW1, ZNF771, ACTN1, TAF5L, SLC2A4, HEXIM2,
IDE, LOC339290, CKAP5, MED24, ABCB10, TTTY14, LINC00526, ICA1L, ATP10D, BRWD3, MIR574, GALNT3, CFAP77, GLB1L3, BBC3, SMAD3, RPSA2, ZNF718, PCDH17, SLC16A10, PTMA, TMEM54, SLC35E2B, SNORD100, GSTM2,
SGF29, COL24A1, MIR4710, ERAP1, KCTD16, CYFIP1, RPRD1A, TSPAN5, MIR146B, TGFB3, C1RL-AS1, SNORD28, SLC2A5, SNORD45C, FNDC3A, TMEM230, DPY19L2P2, LOC440028, DPY19L2, LOC440434, UBXN11, DIS3L, TBCD, ADAMTSL5, THAP4,
MAPRE3, ACRBP, CHN1, MYLK-AS1, SRP9, GPHN, NAP1L1, KLF15, LMNB1, SPTSSB, AKIRIN2-AS1, SNORD16, TRIB1, ARFGEF1, SLC22A5, ZFHX3, SSPN, MGAT5, SNORD50B, LOC100130950, MRPL45, DNAJC22, EPHB4, ERCC6L2, GDF15,
ITGA1, PHF8, SDC1, UPK3A, CHRNA6, PSMB8, SLC24A3, KLHL42, SNORA50C, SS18L1, KDM4C, MIR4784, QRICH1, MX1, KCNN2, LOC642846, KLF3, LOC100652739, CD300A, TMTC2, AGO2, GOLIM4, BTAF1, FBXW7, SLC46A2

Gene set: H3K4me3 GM12866 hg19
